Organism: Mus musculus
Source: Enrichr library MGI Mammalian Phenotype 2017
Set type: genes associated with a phenotype

Genes (19):
Sptb, Add2, Cd59a, Samd9l, Ppp1r15a, Rhbdf1, Ccne1, Hbb, Spta1, Fermt3, Tmprss6, Vps13a, Hba, Ank1, Steap3, Blm, Slc7a1, Hbb-b1, Ahsp

Gene set: MP:0002641 anisopoikilocytosis
